# host-mediated perturbation of viral transcription

Organism: Macaca mulatta
Source: Gene Ontology annotations
Aspect: biological process
Evidence codes: IEA electronic annotation

A process in which a host organism alters or subverts viral transcription.

Genes annotated directly (1):
- PSMC3 (proteasome 26S subunit, ATPase 3): involved in, IEA

Further genes annotated to more specific terms (24):
NUCKS1, CHD1, JUN, RRP1B, REST, SP1, INPP5K, CDK9, HPN, ZNF639, SNW1, CCL5, CCL3, EP300, LEF1, SMARCA4, HMGA2, TARDBP, TAF11, TFAP4, SMARCB1, CTDP1, POU2F3, CCNT1

Identifier: GO:0043921
Synonyms: modulation by host of viral transcription; regulation by host of viral transcription; regulation of viral transcription by host
Parent terms: is a host-mediated perturbation of viral process
Child terms with annotated genes: host-mediated suppression of viral transcription (10); host-mediated activation of viral transcription (17)
